Organism: Mus musculus
Source: CellMarker 2.0
Tissue: Esophagus
Condition: Esophageal Adenocarcinoma

Marker genes (3):
- Tcf7 (transcription factor 7, T cell specific): experiment (PMID 32709844)
- Ccr7 (C-C motif chemokine receptor 7): experiment (PMID 32709844)
- Il7r (interleukin 7 receptor): experiment (PMID 32709844)

Cell type: Memory T cell, Esophagus, Esophageal Adenocarcinoma
Cell Ontology: CL:0000813
Papers: Single-cell transcriptomic analysis in a mouse model deciphers cell transition states in the multistep development of esophageal cancer. Nature communications 2020 (PMID 32709844)
